RNA splicing, via endonucleolytic cleavage and ligation
Mus musculus, Gene Ontology annotations

Splicing of RNA via recognition of the folded RNA structure that brings the 5' and 3' splice sites into proximity and cleavage of the RNA at both the 3' and 5' splice sites by an endonucleolytic mechanism, followed by ligation of the exons.

Identifier: GO:0000394
Parent terms: is a RNA splicing
Child terms with annotated genes: RNA exon ligation (3); tRNA splicing, via endonucleolytic cleavage and ligation (12); mRNA splicing, via endonucleolytic cleavage and ligation (3)
Aspect: biological process
Evidence codes: IEA electronic annotation; ISO sequence orthology

Genes annotated directly (2):
- Rtcb (RNA 2',3'-cyclic phosphate and 5'-OH ligase): involved in, IEA; ISO
- Zbtb8os (zinc finger and BTB domain containing 8 opposite strand): involved in, ISO

Further genes annotated to more specific terms (11):
Tsen2 Ddx1 Ern1 Pyroxd1 AI597479 Trpt1 Rtraf Tsen54 Tsen34 Tsen15 Clp1
